microRNA set: hindbrain tangential cell migration (GO:0021934)
Species: Homo sapiens
Database: miEAA, GO Annotations indirect mature

microRNAs (10):
- hsa-miR-181a-5p
- hsa-miR-181b-5p
- hsa-miR-181c-5p
- hsa-miR-181d-5p
- hsa-miR-4262
- hsa-miR-4272
- hsa-miR-543
- hsa-miR-548at-5p
- hsa-miR-7109-3p
- hsa-miR-9-3p
